# PMC3281071-pone.0031229.s005.docx-0-Table S5 Top Ten Up- And Down- Regulated Genes Showing Alternative Splicing In Thrombin Treated HMVEC Cells

Organism: Homo sapiens
Source: Enrichr library Rummagene signatures
Set type: gene sets mined from supplementary tables of open-access papers
Resource: https://rummagene.com/

Labelled up (16):
SLC7A2, PCDHA3, RIF1, CLDN14, PCDHA1, PCDHA8, IL34, PCDHA11, NR4A1, PCDHA6, GUCY1A1, ACRV1, PCDHA10, FNDC5, CSF3, CD37

Study: PMC3281071
